AHCTF1 (AT-hook containing transcription factor 1)
Homo sapiens, ChEA3 tissue library, muscle

Content: genes co-expressed with the factor in samples of this tissue

Co-expressed genes (300):
WAPL, SBNO1, ICE1, PIKFYVE, ZBTB11, UTP20, VCPIP1, ZZZ3, TRIP12, ZNF644, ZNF484, INVS, ZNF451, MAP3K2, KDM5A, RANBP2, ZNF510, SAMD8, CCNT1, MED13, ARFGEF1, NUP98, ERCC6L2, FOXN2, CHD9,
UBR5, BDP1, TLK2, GAPVD1, TMEM33, PPP6R3, RAPGEF6, OTULIN, SENP6, NAA15, MKLN1, ALMS1, ZBED6, FANCM, GDAP2, RNF169, NPAT, BIRC6, LTN1, USP34, ANKRD17, RBM27, XRN1, PCF11, SENP5,
PHF3, ZNF782, BRAF, CEP128, RTTN, ZNF654, ZNF721, RBM15, PDZD8, DMXL1, RLF, APC, ATAD2B, SPAG9, RLIM, CPLANE1, ATG2B, HOOK3, ZNF398, PAPOLG, FNIP1, CDK13, LIN7C, NBEAL1, G3BP1,
ZNF638, CENPC, ZBTB35, AQR, VPS13C, CEP350, PHIP, SETD2, ZNF800, ZNF805, MAP4K3, POLK, CEP192, NUFIP2, RC3H1, CEP295, ELK4, PDS5A, TASOR2, SETX, ARID4B, NAA25, MGA, PHC3, LATS1,
AFG2A, MIGA1, PTAR1, SCAF8, RELCH, CRLF3, CACUL1, ZNF507, MLH3, PIK3R4, RB1CC1, BRWD1, TENT2, ARHGEF12, DENND4C, ZNF460, CCDC18, TNKS, SPG11, RICTOR, ZNF417, KAT6A, MYO9A, RBAK, TOR1AIP2,
WDFY3, NUP153, USP37, CLOCK, TRIP11, ZNF551, CAMSAP2, CEP97, ZFX, HELZ, ZNF148, ZC3H11A, USP9X, CRNKL1, MTREX, DENND4A, ZNF236, RBBP5, ATR, ZNF407, TRPM7, PCNX1, RRP8, ATP11B, BCLAF1,
ZNF207, ERBIN, ZNF81, ZBTB24, EDRF1, CEP85L, ZNF573, ATM, ST7L, INO80D, PIK3C3, GPATCH2L, USP32, ZNF776, TTC21B, AL109923.1, INTS2, AKAP9, ZFP30, RALGAPA1, DICER1, NEK4, ZNF264, RIF1, THADA,
ROCK2, CHD1, BLTP3B, KRIT1, MON2, TAS2R30, MDN1, IKZF2, UBR1, ATF2, LARP4, DST, GPBP1L1, BOD1L1, LCOR, BLTP1, SCAF11, CPED1, AP1G1, YTHDC2, ASXL2, TGS1, ASH1L, PURA, ANKRD13C,
MED13L, RAB3GAP2, STAG1, SMAD4, WDR7, HYCC2, VIRMA, ZBTB20, CRYBG3, HIPK1, LIN54, SNX13, LRP6, POMK, LNPEP, ZC3H12C, ZNF121, USP45, ARHGAP5, TEX10, INTS6, QSER1, SMU1, ZKSCAN5, ZNF292,
SMCHD1, RSBN1L, TRAPPC8, PPP4R3B, APLF, ITCH, RP11-274B21.1, NOL9, ZHX1, DDX6, CREBRF, ANKRD36, NRIP1, ANAPC1, BRD10, ORC2, KANSL1L, MAP3K4, AC092881.1, UBN2, MORC3, KMT2C, ZNF615, INO80, PIK3CA,
ANKRD12, DIAPH2, ATF7IP, EXOC8, SWT1, PWWP2A, ZNF543, CSPP1, ANKAR, N4BP2L2, GIGYF2, NHLRC2, EPC2, FBXL4, LNPK, RO60, ZNF17, ZNF227, HCFC2, BNIP2, ZMYM4, MSH3, ANGEL2, SCLT1, ZNF791,
PGGT1B, RSBN1, BAZ2B, SKIC3, TNRC6A, RP11-176H8.1, NCOR1, WDR33, ECD, PLEKHA3, DOP1A, MTR, NIPBL, ATRX, MYCBP2, AFTPH, RP11-578F21.1, TAF2, PKN2, RP11-449H3.3, NUP155, FGD4, SP3, CCDC66, CDKAL1
